# Sickle cell anemia

Organism: Homo sapiens
Source: miEAA, MNDR precursor

microRNAs (73):
- hsa-mir-3130-1
- hsa-mir-1285-1
- hsa-mir-548a-3
- hsa-mir-1302-4
- hsa-mir-103b-1
- hsa-mir-941-4
- hsa-mir-320c-1
- hsa-mir-376a-2
- hsa-mir-516a-2
- hsa-mir-320c-2
- hsa-mir-514a-3
- hsa-mir-1233-2
- hsa-mir-378d-2
- hsa-mir-1302-7
- hsa-mir-320b-1
- hsa-mir-548d-2
- hsa-mir-151a
- hsa-mir-3179-3
- hsa-mir-320d-2
- hsa-mir-548d-1
- hsa-mir-3130-2
- hsa-mir-450a-1
- hsa-mir-1233-1
- hsa-mir-521-2
- hsa-mir-516a-1
- hsa-mir-1302-6
- hsa-mir-1302-5
- hsa-mir-516b-1
- hsa-mir-3179-2
- hsa-mir-1302-1
- hsa-mir-513a-2
- hsa-mir-518a-2
- hsa-mir-941-1
- hsa-mir-526a-2
- hsa-mir-512-2
- hsa-mir-26b
- hsa-mir-550a-1
- hsa-mir-516b-2
- hsa-mir-3179-1
- hsa-mir-129-1
- hsa-mir-521-1
- hsa-mir-1302-2
- hsa-mir-550a-3
- hsa-mir-320b-2
- hsa-mir-513a-1
- hsa-let-7a-3
- hsa-mir-519a-1
- hsa-mir-512-1
- hsa-mir-509-3
- hsa-mir-329-2
- hsa-mir-514a-1
- hsa-mir-103b-2
- hsa-mir-518a-1
- hsa-mir-548a-2
- hsa-mir-320d-1
- hsa-mir-329-1
- hsa-mir-1302-8
- hsa-mir-450a-2
- hsa-mir-1285-2
- hsa-mir-548a-1
- hsa-mir-514a-2
- hsa-mir-509-1
- hsa-mir-1302-3
- hsa-mir-550b-1
- hsa-mir-509-2
- hsa-mir-526a-1
- hsa-mir-515-1
- hsa-mir-941-3
- hsa-mir-378d-1
- hsa-mir-519a-2
- hsa-mir-515-2
- hsa-mir-550b-2
- hsa-mir-550a-2
